Gene set: HCT116-large intestine
Species: Homo sapiens
Database: Enrichr library Achilles fitness
Set type: genes whose shRNA knockdown changes the fitness of a cancer cell line more than in other lines
Resource: http://www.broadinstitute.org/achilles

Fitness increased (141):
TRIM24, LRRK2, PDPK1, PIK3CB, NTRK3, AP4S1, EIF4E, RIOK1, SBK1, ACVR1, CBX6, ATP2A2, CASP8AP2, MELK, CDK10, PLXNB1, ZNF497, TNK2, TWF2, SULT4A1, FYN, GTF2I, DNAJA3, DNAJC6, AKT1,
RBBP6, GLYCTK, TRRAP, ACVRL1, ILK, CRKL, AGAP6, PRKCQ, CDKL1, CALM2, ATP6V0C, EEF1A1, CHEK2P2, CAMKV, SENP5, CSF1, PRKACG, PRKAA1, PAPSS2, MAP3K11, BRD4, PIK3C2G, ZBTB40, PI4KAP1, MTOR,
LRPPRC, HNRNPR, CALML5, PIP5KL1, SLC39A1, GALK2, STK32C, TPM2, THOC7, MYL12A, MLKL, TGFBR3, MAPKBP1, RCN2, CHUK, ADORA1, EPHA4, MAPK13, FGF22, MAP2K6, RPS6KC1, SLC17A7, CAMK1G, AKT2, IGF1R,
STK3, ACSS1, TP53RK, COX6B1, NR2F6, ABCC5, VARS1, CDK6, ERBB2, TPR, FRK, PIK3CA, MYO3A, NECTIN4, FGFR3, BRSK2, NME7, MST1R, TLE1, ZNF566, ZNF275, TK1, ATP1A3, MAPK1, ARPC2,
PI4KA, MAP3K12, STK35, RRM2, PRKCZ, MAPKAP1, SPDEF, ERBB3, NEK5, AFF1, MAN2A1, GUCY2C, MPL, EIF4G1, PSKH1, MAP3K7, HAUS1, PTGER1, PHKG1, PLXNA1, EIF2AK2, CHEK2, ZZEF1, AHCTF1, PRP4K,
ATP6V1H, RAB28, ARF4, RALBP1, H3C1, PI4KAP2, MAPK14, NPTN, PAK2, RPS6KB1, KDR, IL36A, TUBD1, YES1, AXIN2, RAB5B

Fitness decreased (229):
ATP6V1G2-DDX39B, CRACR2A, EXOSC1, B3GNT2, SRRT, GZMH, RBM10, DHX38, PARP10, NPC2, POP5, RAC3, DDX5, ZC3H18, RP1, FUS, GLRX2, MCM3, DNAJC10, ADI1, PGM1, ABCB7, CDH3, NFKBIA, MTCH2,
ARF5, KRT12, DNM1P46, KPNA3, LSM1, CEPT1, INSM2, RNF34, TSC1, NFRKB, RNF24, UBQLN4, PSMC4, TGIF2, POLR3G, PCDHB14, TOMM40, ANAPC2, OR2G3, CHFR, KISS1R, UTP4, PRPF6, EBNA1BP2, ACTRT3,
SMU1, CD1C, MC3R, RFC2, MAGED4B, POLD1, SRY, PTRH2, MED30, GSTP1, FBXL20, PRPF38B, RNPS1, RNF138, PDHA1, PKD2L1, UBE2J1, ARHGDIG, NOP16, SLC25A40, PAK1IP1, NAAA, TIPRL, SLC5A3, SUB1,
DGCR2, H4C16, HNRNPA1L2, TOP2A, MS4A8, HNRNPA1P10, MC4R, UBC, MAT1A, NXF1, CSTB, PCDHAC1, TRAIP, SEM1, MGAT2, KHSRP, MED14, EP300, ATP6V1E2, CD109, ACOT12, CASP8, CWC15, GTF3A, DDX27,
PPP2CA, DDX39B, EXOSC8, LUC7L2, SLC10A4, PPIL1, S100A7A, MAGED4, EIF6, RBBP4, POLR2K, ABCB5, HNRNPA1, LOC731605, NAA25, WFDC5, SPSB1, RAD17, PRRG4, CHRFAM7A, HIC1, FCRLA, WBP11, PSMA7, IREB2,
RHOT2, DDX6, LPAR3, JADE1, PON2, SYT13, PDE6B, PLPP1, MYO1A, IRF2BPL, ANP32B, PAFAH1B1, B4GALT7, NUP214, HNRNPL, THAP12, KCNE1, DYNLL1, TRIM49, SNRPF, ZNF236, MED26, ARG1, CPA6, PSME1,
HNRNPH1, ZSCAN32, COPS5, KCNK10, ZNF737, KCNA6, RAB15, ACSL6, MYL7, H2AC17, PCDHA2, GABRA3, PSMA4, TRIM17, IMPACT, USP9X, NUP205, IFT54, BCLAF1, MCHR1, GJA3, APBB3, MICA, RSPH1, ZFR,
TGIF1, FBN2, DIAPH2, JUNB, FCGR2A, ZNF79, URI1, ACTL6A, TMED3, SRSF2, SLC9A8, PSMB6, DHPS, AHCYL1, CACNA2D4, SRP19, RABIF, CRNN, CUTC, PSMC5, PDE4DIP, GPR143, ZCCHC9, UBE2D3, CYB561,
RNF40, FBXW2, CENPN, BCLAF3, DDX19B, CRYBB2, HUWE1, PRDM1, PDE6G, RPP40, RYR2, CXCR6, RNF113A, PSMD2, EXOSC4, CFLAR, HSDL2, MAB21L2, NIFK, TMED7, ITGB3BP, MFHAS1, LYRM7, CTNNBL1, DEPP1,
TSHZ3, FCGR2B, SAFB, PHACTR1
